Disease: Ritscher-Schinzel syndrome 2
Species: Danio rerio
Database: Alliance of Genome Resources disease annotations
Description: A Ritscher-Schinzel syndrome that has material basis in mutation in the CCDC22 gene on chromosome Xp11.
Identifier: DOID:0060572
Synonyms: CCDC22-RELATED CONDITION; RTSC2
Parent terms: is a Ritscher-Schinzel syndrome; is a X-linked recessive disease; is a intellectual disability
Evidence codes: IEA electronic annotation

Associated genes (1):
- ccdc22 (CCC complex scaffolding subunit CCDC22): implicated via orthology, IEA based on CCDC22 (Hsa)
